microRNA set: GCAGUCC
Species: Gallus gallus
Database: miEAA, miRBase Seed family mature

microRNAs (1):
gga-miR-455-3p
